Organism: Homo sapiens
Source: ChEA3 tissue library, other lower GI
Content: genes co-expressed with the factor in samples of this tissue

Co-expressed genes (300):
LRIG2, TET1, ZNF280D, RP11-536C10.3, RIF1, SMAD2, RTTN, ZBTB37, ZNF808, PRDM5, CLASP2, DNAH14, PUS7L, PCM1, N4BP2, ZNF141, ZC3H11D, ZNF678, AL023806.1, ERCC6L2, ZNF638, MGA, TPR, TET2, TOGARAM1,
CCDC88A, TPH2, ZNF484, TAS2R64P, ZNF43, ZNF451, ZNF91, RO60, RP11-1023L17.1, AC092881.1, MAB21L3, PHF3, PHF20L1, PHIP, PHF14, KNTC1, ZNF462, BAZ2B, RP11-453N18.1, ATAD2B, ZNF268, SHPRH, MMS22L, BRWD1, TEX9,
ZNF644, ZNF587B, NUP155, XRCC2, MCM9, PIAS2, ZNF264, WNK3, UNC80, ZNF772, CCDC171, LRRN3, DYNC2H1, GPR22, GPR63, WRN, ALMS1, ZNF254, ARID2, RBM12B, TAS2R30, RP11-797J4.1, TAS2R15P, ZNF805, CFAP69,
ZNF417, RP11-526A4.1, SP4, HACE1, MTAP, AC000367.1, PPIP5K2, ANKRD36, ZZZ3, ZNF519, BPTF, CNTNAP2, STXBP4, MPHOSPH9, TAS2R19, MLH3, USP37, KCNV1, WDR3, RALGAPA1, RICTOR, GPATCH2L, ZNF124, ZNF782, ZNF148,
CPLANE1, TMEM182, CEP78, EVI5, AGO3, ZNF121, RLF, ZNF292, AC073052.1, ARHGAP28, ZNF493, PTBP2, AKR1B15, POU5F2, UGGT2, ZNF594, CLN5, RP11-491H9.3, IGFL4, ATF7IP, SRD5A1, BMPR1A, KIAA0586, PEG3, LRP6,
UBE3A, ZNF480, CTD-2265D6.2, ZNF518B, ACVR2B, FGF13, DCP2, TAS2R31, ZSCAN30, RP11-9J18.1, ZNF776, INTS6, RBMS3, RAD51B, HNRNPA1P29, MATR3, RP11-5N19.3, FBXO25, ADGRL3, DYNAP, ZNF460, NBEA, FIRRM, MYO9A, RP11-311B14.1,
RPL17P19, B4GALNT2, STOX2, ZNF37A, RP11-749H20.3, BLTP1, RPAP2, NAALADL2, POU2F1, AC019070.1, SENP6, ARHGAP42, ZNF736, FBXL4, TBL1XR1, ZBED6, SHISA9, SSBP2, MRPL42, NRIP1, ANKRD20A19P, ZNF675, CEP192, CRLF3, DHX57,
ZNF286A, NSD3, ZGRF1, ASXL3, CTD-2554C21.2, CAND1, BIRC6, ZNF549, RP11-1264N5.1, ZNF28, MAP3K1, CCDC169, PGGT1B, ADGRB3, AQR, TAS2R46, ROBO2, TAS2R43, ZIK1, NOPCHAP1, AP002962.1, CSMD1, ZNF649, SPICE1, DICER1,
JMJD1C, RP11-52I18.1, ZNF780A, SCART1, GADL1, PTPN4, SCAF11, RBL1, HDAC1P1, CH17-64J14.4, TAS2R50, MSH6, ZNF717, COL19A1, AC159540.14, REST, MBD5, ZDHHC15, HECTD1, RP11-673D15.8, DMXL1, ZNF229, TEX35, NPAT, RAPGEF6,
MIB1, FSIP2, ANKRD50, PIK3C3, STAG1, ASH1L, ZNF780B, MED13, LCORL, HTRA4, ALG10B, NUP107, ZNF660, ZMYM2, DZIP3, RP11-124L9.2, TRAPPC3L, ZNF670-ZNF695, METTL15, USP34, RP11-484L7.2, FANCM, EPB41L5, LCLAT1, CREB1,
FER, ZDHHC21, ZNF81, NHLRC2, ARIH1, TRIP11, ZNF154, PGAP1, BRCA2, ARHGAP5, SLC8A1, ZRANB3, AC008072.1, KIAA0825, GTF3C3, RLIM, INTU, ZNF17, FAM111B, TRIM13, SNX13, ZEB2, CPSF2, CACNB4, ZNF441,
RNF169, CNTN4, MORC3, THADA, SCAI, KYNU, ZNF233, RP11-713H12.2, INO80D, GDAP2, MRE11, TECRL, ATP5F1AP10, PGBD2, KLHL11, REL, RPS4XP5, ANKRD36C, DOP1A, SCAPER, RC3H1, CPN2, ZBTB44, ANGEL2, ERCC8

Transcription factor: ZNF551 (zinc finger protein 551)
